# p38 MAP Kinase Inhibitor III

Organism: Homo sapiens
Source: DSigDB
Evidence: Therapeutic Target Database

Inhibitor (4):
- CYP3A4 (cytochrome P450 family 3 subfamily A member 4)
- MAPK11 (mitogen-activated protein kinase 11)
- MAPK12 (mitogen-activated protein kinase 12)
- MAPK14 (mitogen-activated protein kinase 14)
